Odontogenic Cysts
Homo sapiens, Rat Genome Database disease ontology annotations

Cysts found in the jaws and arising from epithelium involved in tooth formation. They include follicular cysts (e.g., primordial cyst, dentigerous cyst, multilocular cyst), lateral periodontal cysts, and radicular cysts. They may become keratinized (odontogenic keratocysts). Follicular cysts may give rise to ameloblastomas and, in rare cases, undergo malignant transformation.

Identifier: DOID:9002504
Synonyms: Keratocyst; Keratocysts; Odontogenic Cyst
Parent terms: is a Jaw Cysts
Child terms with annotated genes: nevoid basal cell carcinoma syndrome (14); Periodontal Cyst (3)
Evidence codes: ISO sequence orthology

Genes annotated directly (1):
- SMAD4 (SMAD family member 4): ISO PMID:19703995

Further genes annotated to more specific terms (17):
LOC130002132 SMO GLI1 WBP1L LOC130002133 SHH PTH PTCH1 CCL2 LOC130004614 CCL7 PTCH2 CCR2 SUFU GLI2 LOC130002131 LOC100507346
